Gene set: negative regulation of dephosphorylation (GO:0035305)
Species: Danio rerio
Database: FishEnrichr library GO Biological Process 2018
Set type: genes annotated to a Gene Ontology biological process

Genes (23):
ppp1r37, uri1, ppp1r36, ppp1r12a, plekhf2, ppp1r8b, zgc:92242, arpp19b, ensaa, arpp19a, ppp1r11, zgc:100829, plekhf1, LOC101885790, ppp1r12c, ppp1r35, ppp1r8a, inpp5ka, ensab, zmp:0000001167, dlg2, sh2d4a, inpp5kb
